GO term: embryonic neurocranium morphogenesis
Species: Rattus norvegicus
Database: Gene Ontology annotations
Description: The process in which the anatomical structures of the neurocranium are generated and organized during the embryonic phase. The neurocranium is the portion of the vertebrate skull surrounding the brain.
Identifier: GO:0048702
Synonyms: embryonic braincase morphogenesis; embryonic chondrocranium morphogenesis
Parent terms: is a embryonic morphogenesis; part of embryonic cranial skeleton morphogenesis
Aspect: biological process
Evidence codes: IDA direct assay; ISO sequence orthology

Genes annotated directly (4):
- Tgfb3 (transforming growth factor, beta 3): involved in, IDA PMID:11002343
- Mthfd1l (methylenetetrahydrofolate dehydrogenase (NADP+ dependent) 1-like): involved in, ISO
- Tgfb2 (transforming growth factor, beta 2): involved in, IDA PMID:11002343
- Hoxa1 (homeobox A1): involved in, ISO

Genes annotated directly: acts upstream of or within, ISO (6):
- Gli3 (GLI family zinc finger 3)
- Tulp3 (TUB like protein 3)
- Fgf8 (fibroblast growth factor 8)
- Med12 (mediator complex subunit 12)
- Ndst1 (N-deacetylase and N-sulfotransferase 1)
- Fuz (fuzzy planar cell polarity protein)
